Organism: Homo sapiens
Source: Enrichr library ARCHS4 TFs Coexp
Set type: genes whose expression correlates most with the named gene across public RNA-seq samples
Resource: http://amp.pharm.mssm.edu/archs4

Genes (299):
ABHD17A ABR AC000078.5 ACADVL ACO2 ADD1 ADGRE5 AGPAT3 AKAP17A ANAPC2 ANKRD52 ANXA11 ANXA6 AP5B1 ARAP1 ARHGAP30 ARHGAP4 ARHGAP45 ARHGDIA ARHGEF1 ARHGEF18 ARHGEF2 ARRDC2 ASB2 ATG2A
ATP2A2 ATP2A3 ATXN1L ATXN2L ATXN7L3 BAHCC1 BAZ2A BHLHE40 BIN1 BTBD2 CACNB1 CALCOCO1 CAMKK2 CAMTA2 CAPN3 CARMIL2 CBX7 CCDC69 CCDC88B CDKN1B CHD3 CHMP4B CIC CLASRP CLCN7
COQ8A CORO6 COX6A2 CPSF7 CRTC2 CSK CSNK1G2 CSRNP1 CTDNEP1 CTDSP1 CTDSP2 CYTH1 DENND4B DGKZ DLST DNAJB2 DNASE1L1 DNM2 DOCK2 DPP7 DVL1 EFHD2 EHBP1L1 EML3 ENGASE
ESRRA ESYT2 FAM53B FAM78A FBRS FBRSL1 FHL3 FHOD1 FLII FMNL1 FOSB FOSL2 FOXO4 FURIN FXYD1 FYCO1 FZR1 GAB2 GAK GAS7 GFI1 GIT1 GLYR1 GMIP GNAI2
GNB1 GOLGA8N GRK2 GYS1 H1-10 HDAC10 HDAC5 HHATL HIVEP2 HNRNPUL1 HNRNPUL2 HTT ILRUN INPPL1 INTS1 IQSEC1 JADE2 JUND KCNAB2 KCNJ12 KDM2A KDM5C KDM6B KHNYN KLF16
KLF2 KLHL38 KMT2B KMT2D LDB1 LENG8 LRCH4 LRRC14B MADD MAFK MAN2A2 MAN2B1 MAN2C1 MAP2K7 MAP3K3 MAP7D1 MAPK8IP3 MAPKAPK2 MBD6 MCL1 MED15 MFN2 MICAL1 MINK1 MKNK2
MLLT6 MPRIP MSN MXD4 MYADM MYADML2 MYH9 MYLK2 MYO15B MYO18A MYO1G MYO9B NBEAL2 NCKAP1L NCOR2 NEURL4 NFE2L1 NFIC NOP9 NRROS NUCB1 NUP210 OGDH OSBPL5 P2RY2
PABPC4 PACS1 PARVG PBX2 PBXIP1 PDE4A PER1 PI4KA PIK3CD PIP5K1C PITPNM1 PKD1P1 PKN1 PLCB2 PLEKHM2 PLPP7 PNPLA6 POM121 PPAN-P2RY11 PPP1R12C PPP1R18 PPP1R27 PPP1R9B PPP3R1 PPP6R1
PPTC7 PRKACA PRKCD PRMT2IP PRR12 PRRC2A PTK2B PTP4A3 PTPN23 RAB35 RALGDS RAPGEF1 RARA RBM38 RELA RELT REXO1 RIPOR1 RNF166 RNPEPL1 RP11-958N24.1 RPS6KA4 SBF1 SBNO2 SCAF1
SCN1B SEC16A SEPTIN9 SETD1A SETD1B SF1 SH3BP1 SH3BP5L SHISA4 SIK3 SIRPA SKI SMAP2 SMCR8 SNRNP70 SRCAP SRF SRRM2 STAC3 STAT6 STIM1 SUN2 SUPT6H SYMPK SYNPO
SYVN1 SZRD1 TAMALIN TAOK2 TBC1D9B TCAP TEF TFE3 TFEB TGFB1 TGOLN2 TLE5 TLN1 TMEM127 TMEM259 TMEM94 TNK2 TOM1L2 TPCN1 TRABD TRAPPC10 TRPM2 TSC22D4 TTC7A TYK2
U2AF2 UBA7 UBALD2 UBTF ULK1 UPF1 USF2 USP19 USP36 WAS WDR81 WDTC1 XAB2 ZBTB4 ZBTB7B ZER1 ZMIZ2 ZNF316 ZNF592 ZNF710 ZNF865 ZSWIM8 ZYX ZZEF1

Gene list: MEF2D human tf ARCHS4 coexpression
